# eye (part 2 of 2)

Organism: Drosophila melanogaster
Source: FlyBase phenotype annotations (phenotypic class, or the anatomical structure affected)
Further genes annotated only to more specific terms: 451

A bilaterally paired compound sense organ of the adult head that functions in visual perception.

Genes whose perturbation gives this phenotype, continued:
- M(2)58F: M(2)58F<1>
- M(3)69E: M(3)69E<1>; M(3)69E<2>
- M(3)80: M(3)80<1> (heat sensitive) PMID:6795082
- M6: M6<EY07032> PMID:22762289
- Mad: Mad<9-2> PMID:8681796; Mad<1-2> PMID:8681796; Mad<B1> (somatic clone) PMID:15020417
- Madm: Madm<3G5> (cell autonomous, somatic clone) PMID:20149264; Madm<3Y2> (cell autonomous, somatic clone) PMID:20149264; Madm<2U3> (cell autonomous, somatic clone) PMID:20149264; 1 more
- MAGE: MAGE<RZ> (somatic clone, conditional) PMID:23555814
- Magi: Magi<ex214> (adult stage) PMID:25725070
- mah: mah<1> PMID:27558665
- Malf: Malf<1>; Malf<1> PMID:405263
- mam: mam<2> (somatic clone) PMID:6443124
- Manf (Mesencephalic astrocyte-derived neurotrophic factor): Manf<Δ112> (adult stage) PMID:27365452; Manf<Δ96> (adult stage) PMID:27365452
- mbt: mbt<P1> PMID:9811608
- mc: mc<2>
- Me: Me<3>; Me<1>
- Med: Med<26> (somatic clone) PMID:9502733; Med<1> (somatic clone) PMID:9502733
- MED6: MED6<26> (somatic clone) PMID:11438678
- mEFG1: mEFG1<GA1> (somatic clone) PMID:21364917; mEFG1<II032> (somatic clone) PMID:21364917; mEFG1<GA25> (somatic clone) PMID:21364917; 1 more
- meg: meg<1>
- mei-9: mei-9<A1> (conditional) PMID:14532134
- Membrin: Membrin<1524> (somatic clone) PMID:21750678
- Mer: Mer<3> PMID:11404331; Mer<3> PMID:10683183; Mer<3> PMID:9647651; 5 more
- Met: Met<27> PMID:16802158; Met<2> PMID:16802158; Met<3> PMID:16802158; 5 more
- mib1: mib1<EY09780> PMID:15829515; mib1<EY09780> (pharate adult stage) PMID:16093323; mib1<L53> (female, germline clone) PMID:15930117
- milt: milt<EY14443> (somatic clone) PMID:26659849; milt<18-872>
- mip120: mip120<67> PMID:17403774
- mir-137: mir-137<CR> PMID:40554764; mir-137<KO> PMID:40554764
- mirr: mirr<e48> (dorsal, somatic clone) PMID:10572059; mirr<X52> (dorsal, posterior) PMID:10572059; mirr<SaiD3> (dorsal, posterior) PMID:10572059
- missing-parts (missing parts): missing-parts<AG33> (somatic clone) PMID:21750678
- Mkp3: Mkp3<hs.sev> PMID:12810595
- Mmp2: Mmp2<DG24601> (somatic clone) PMID:26659849
- mmy: mmy<J1201> (somatic clone) PMID:16793242
- mo: mo<1>
- Mod(rst)B42: Mod(rst)B42<B42> PMID:10978286
- Mod(rst)D252: Mod(rst)D252<D252> PMID:10978286
- Mod(rst)D264: Mod(rst)D264<D264> PMID:10978286
- mog: mog<p>
- mop (myopic): mop<sfv3> (somatic clone) PMID:21571226
- mor: mor<unspecified> (somatic clone) PMID:9256357
- mora: mora<5383> (somatic clone); mora<4437> (somatic clone)
- Mot-K: Mot-K<1>
- Mps1: Mps1<PL00781> PMID:15556864
- mr: mr<1> PMID:9342047; mr<2> PMID:9342047; mr<unspecified> PMID:17247151; 1 more
- mrn: mrn<1> (somatic clone) PMID:17986012; mrn<9> (somatic clone) PMID:17986012
- mRpL17: mRpL17<KG06809> (somatic clone) PMID:16849596
- mRpL4: mRpL4<k14608> (somatic clone) PMID:16326395; mRpL4<k14608> (somatic clone) PMID:16849596
- mRpL45: mRpL45<JV28> (somatic clone) PMID:16849596
- msc: msc<1>
- msf: msf<unspecified> PMID:814038
- msk (moleskin): msk<5> (somatic clone) PMID:17110483
- msl-2: msl-2<ey.hs> (female) PMID:12807777
- msl-3 (male-specific lethal 3): msl-3<083> (male limited, somatic clone) PMID:16547465
- msps: msps<MJ15> PMID:10477755
- mtb: mtb<1>
- mtm: mtm<G447D> (somatic clone - tissue specific) PMID:36285521; mtm<null> (somatic clone - tissue specific) PMID:36285521
- mTor: mTor<ΔP> (adult stage, somatic clone) PMID:26812014; mTor<ey.Tag:FLAG> PMID:16785324
- Mudd: Mudd<1>
- mul: mul<10>; mul<6>; mul<8>; 9 more
- mus201: mus201<D1> (conditional) PMID:14532134
- mwi: mwi<1>
- mxc: mxc<SO> PMID:9691040; mxc<SO> PMID:7854313; mxc<22a-6> PMID:9691040; 4 more
- Myb: Myb<ΔC.GMR> PMID:11847115
- Myc: Myc<4> (somatic clone) PMID:19165923; Myc<A51> (somatic clone); Myc<P0> PMID:16087886; 2 more
- mys: mys<xR04> PMID:8076515; mys<11> PMID:8119134; mys<8> PMID:8076515; 1 more
- N: N<spl-1>; N<spl-1> PMID:2338245; N<fa-1> PMID:2160402; 66 more
- nanos (nanos): nanos<GMR.PW> PMID:9660969
- nbs: nbs<1> PMID:16648644; nbs<1> PMID:16710445
- Nct: Nct<PIE-6> PMID:16415372
- ND-PDSW: ND-PDSW<k10101> (somatic clone) PMID:16326395; ND-PDSW<k10101> (somatic clone) PMID:16849596
- neb: neb<k00802> PMID:7789767; neb<24-O> PMID:9230081; neb<k06334> PMID:9152020
- nej: nej<8B27> (somatic clone) PMID:22095083; nej<TC41> (somatic clone) PMID:15514061
- neur: neur<11> (somatic clone) PMID:6443124; neur<11> (somatic clone) PMID:11344304; neur<A101> (somatic clone) PMID:10970873; 1 more
- Neurodegeneration-13: Neurodegeneration-13<ND13> PMID:12136022
- ney: ney<1>
- nicked-eye: nicked-eye<1>
- ninaB: ninaB<3> PMID:11158606
- ninaC: ninaC<MB2> PMID:1634999; ninaC<KM1> PMID:1634999; 2.2.2<2.15.12> PMID:16118190; 2 more
- ninaE: ninaE<R11> PMID:22194648; ninaE<G69D.GMR> PMID:24360962; ninaE<G69D> PMID:37464094; 3 more
- nkd (naked cuticle): nkd<3> (somatic clone) PMID:11274052
- nmo: nmo<adk1> PMID:12385750; nmo<P1> PMID:23428616; nmo<adk2> PMID:12385750; 3 more
- Nna1: Nna1<PL90> PMID:20620870
- nofA: nofA<S100>
- nofG: nofG<S13>
- norpA: norpA<EE5> PMID:22426392; norpA<P41> PMID:2117644; norpA<P24> PMID:2117644; 1 more
- Nos: Nos<4.GMR.Tag:FLAG> PMID:15256486
- Notum: Notum<3> (somatic clone) PMID:16914498; Notum<I6> PMID:21305649
- Npc1a: Npc1a<1> (adult stage) PMID:18579730
- nrs: nrs<1>
- Nrx-IV: Nrx-IV<711> PMID:8978610; Nrx-IV<14> PMID:8978610; Nrx-IV<2511> PMID:8978610; 2 more
- Ns3: Ns3<G0431> PMID:18628395
- Nsf2: Nsf2<A6> PMID:16415372
- Ntf-2: Ntf-2<G0086>; Ntf-2<unspecified> PMID:11943764; Ntf-2<G0337>; 1 more
- obk: obk<1> PMID:11806638
- obt (obtuse): obt<1>
- ocm: ocm<P1198Z> (somatic clone) PMID:23565249; ocm<V1334D> (somatic clone) PMID:23565249
- oculus-parvus: oculus-parvus<45j>
- Off: Off<1>
- om (ommatidia): om<1>
- oml: oml<1>; oml<ts> (heat sensitive)
- omm: omm<1>
- opa: opa<7> (somatic clone) PMID:17329368
- Opa1 (Optic atrophy 1): Opa1<f02779> (somatic clone - Minute background) PMID:18193945; Opa1<s3475> (somatic clone - Minute background) PMID:18193945; Opa1<s3475> (somatic clone) PMID:18193945; 2 more
- oph: oph<1>
- Optix: Optix<c01718> (somatic clone) PMID:17137572; Optix<1> (somatic clone) PMID:23792115
- Orc1: Orc1<hs.PA> PMID:10228158
- Orct2 (Organic cation transporter 2): Orct2<R161> PMID:16774996
- osa: osa<308> (somatic clone) PMID:15020417; osa<308> (somatic clone) PMID:11063695; osa<2052> (somatic clone) PMID:11063695; 4 more
- osh: osh<1>
- Osi19: Osi19<DSRed-KO> PMID:31006566
- ov: ov<1>
- ovl: ovl<1>
- ovo: ovo<D1rv22> (cold sensitive) PMID:2116356
- p53: p53<R155H.GMR.Ex> PMID:10778859; p53<GMR.Ex> PMID:26230084; p53<GMR.Ex> PMID:10778859; 7 more
- paltry: paltry<1803> (somatic clone) PMID:21750678; paltry<1181> (somatic clone) PMID:21750678
- panting: panting<1584> (somatic clone) PMID:21750678; panting<1318> (somatic clone) PMID:21750678
- Parp1: Parp1<hs.PU> (heat sensitive) PMID:11744702; Parp1<GMR.PU> PMID:11744702
- pasha (partner of drosha): pasha<Q394X> (somatic clone) PMID:22540035; pasha<Q83X> (somatic clone) PMID:22540035; pasha<KO> (somatic clone) PMID:19047376; 2 more
- Patronin (patronin): Patronin<EY05252> (somatic clone - tissue specific) PMID:32737445
- pb: pb<Rev3.HSPB> (heat sensitive) PMID:9203141; pb<Rev3.HSPB> (heat sensitive) PMID:9215898; pb<Rev17.HSPB> (heat sensitive) PMID:9215898; 7 more
- pbl: pbl<EP3415> (temperature conditional) PMID:16905559
- pby: pby<1>
- Pc: Pc<T181> (somatic clone) PMID:15020417
- PDZ-GEF: PDZ-GEF<Δ12> PMID:16818452; PDZ-GEF<k13720> (somatic clone) PMID:12370312; PDZ-GEF<Δ8> PMID:16818452; 10 more
- pe: pe<1>
- Pearl: Pearl<1> (heat sensitive)
- peb: peb<EH704a> (somatic clone) PMID:11959832; peb<X001> (somatic clone) PMID:11959832; peb<hnt-1> (somatic clone) PMID:11959832; 2 more
- Pec: Pec<1> (heat sensitive)
- pelo: pelo<1> PMID:7588080
- ph-d: ph-d<600> PMID:8541220; ph-d<500> PMID:8541220
- ph-p (polyhomeotic proximal): ph-p<602> PMID:21283785; ph-p<602> PMID:8541220; ph-p<600> PMID:8541220
- phyl: phyl<hs.sev> PMID:9267026; phyl<hs.sev> PMID:16600208; phyl<hs.sev> PMID:7859287; 4 more
- pi: pi<1>
- Pi4KIIIalpha: Pi4KIIIα<10> (cell non-autonomous, male, somatic clone) PMID:4631596; Pi4KIIIα<10> PMID:4624778; Pi4KIIIα<10> (male) PMID:4631596
- pic: pic<PL12c> (somatic clone) PMID:26972874
- piddling: piddling<1834> (somatic clone) PMID:21750678; piddling<1002> (somatic clone) PMID:21750678
- pie (pineapple eye): pie<E1-16> (somatic clone) PMID:14704172; pie<EB3> PMID:14704172; pie<EB3> PMID:1634999; 1 more
- pim: pim<g.dba.Tag:MYC> PMID:10970883
- Pis: Pis<1> (somatic clone) PMID:17151285
- pk: pk<pk-sple-25> PMID:10485852; pk<pk-sple-25> PMID:8224812; pk<pk-sple-48> PMID:10485852; 40 more
- Pka-C1: Pka-C1<K2> (cell non-autonomous, somatic clone) PMID:22677792; Pka-C1<k08918> PMID:7854454; Pka-C1<01272> PMID:7854454; 1 more
- Pkc53E: Pkc53E<Δ28> PMID:37201584
- plo: plo<1>
- pn: pn<2> PMID:25648146
- pnr: pnr<VX6> (cell non-autonomous, ectopic, somatic clone) PMID:10662640; pnr<VX6> (somatic clone) PMID:10662640; pnr<VX6> (dorsal, somatic clone) PMID:15976174; 1 more
- pnt (pointed): pnt<07825Δ78> PMID:9814703; pnt<03520> PMID:8033205; pnt<03680> PMID:8033205; 1 more
- PNUTS: PNUTS<13B> PMID:24204300; PNUTS<9B> PMID:24204300; PNUTS<KG00572> PMID:24204300
- podK: podK<1>
- PolG1: PolG1<10> PMID:10581287
- PolrMT: PolrMT<A4A7> (conditional) PMID:21926302; PolrMT<B12-3> (conditional) PMID:21926302
- pom: pom<LM3> PMID:1634999; pom<HM3> PMID:1634999
- pop: pop<1>
- porin (porin): porin<k05123> (somatic clone) PMID:26659849
- Poxn: Poxn<hs.sev> PMID:8557194; Poxn<hs.sev> PMID:11546747
- Pp1-87B: Pp1-87B<87Bg-3> (somatic clone) PMID:21399659
- Pp2B-14D: Pp2B-14D<act.GMR> PMID:12019233
- ppan: ppan<j6B6> (somatic clone) PMID:10359593
- pph: pph<1>
- prg: prg<3> (somatic clone) PMID:28011160
- prom: prom<1> PMID:22960282
- Prx4: Prx4<AKP.Ub.GMR> PMID:12356728
- psidin: psidin<55D4> (somatic clone) PMID:32559195; psidin<85D1> (somatic clone) PMID:32559195
- Psn (Presenilin): Psn<RNAi.GMR> PMID:18575606
- ptc: ptc<S2> (ectopic, somatic clone) PMID:14704176; ptc<C> (somatic clone) PMID:22677792; ptc<S2> (cell non-autonomous, somatic clone) PMID:22677792; 1 more
- pte: pte<1>
- Pten: Pten<unspecified> (somatic clone) PMID:17947427; Pten<117> (somatic clone, nutrition conditional) PMID:23853709; Pten<1> (somatic clone) PMID:12012234; 8 more
- PTP-ER: PTP-ER<XE-3022> PMID:10394362; PTP-ER<hs.sev> PMID:14701731; PTP-ER<hs.sev> PMID:10394362; 1 more
- Pu (Punch): Pu<rv>
- Pub: Pub<1>
- puc: puc<A251.1F3> PMID:16079158; puc<1> PMID:16079158
- pug: pug<D> PMID:9832531; pug<S-B.7> PMID:9832531; pug<K-B.3.4> PMID:9832531; 4 more
- pun: pun<1>
- put: put<10460> (pharate adult stage) PMID:9012514; put<135> (pharate adult stage) PMID:9012514; put<62> (heat sensitive) PMID:9504926; 3 more
- pvt (postverticalless): pvt<1>
- pwn: pwn<14S7>; pwn<1>; pwn<14S7> PMID:12801644
- px (plexus): px<1> PMID:10556047
- pyd: pyd<PA14> (somatic clone) PMID:21750678; pyd<AZ63> (somatic clone) PMID:21750678; pyd<tex1> PMID:18423436; 3 more
- pyp: pyp<1>
- qed: qed<1> (ventral); qed<S140V> (ventral)
- qkr58E-3: qkr58E-3<minus> (ectopic) PMID:12563030
- Rab11: Rab11<mo> (pupal stage) PMID:19473727
- Rab6: Rab6<EP2397> (somatic clone) PMID:26659849
- Rac1: Rac1<GMR.PN> PMID:11825878; Rac1<GMR.PN> PMID:11468292; Rac1<GMR.PN> PMID:9808621; 6 more
- Rac2: Rac2<GMR.PN> PMID:9808621
- rad50: rad50<Δ5.1> PMID:15296753
- Raf: Raf<12> PMID:8722784; Raf<12> PMID:8595878; Raf<hs.2sev> PMID:9232600; 15 more
- Raf::tor: Raf::tor<12D.sev> PMID:9136016; Raf::tor<12D.sev> PMID:8770593; Raf::tor<12D.sev> PMID:11784000; 12 more
- Rala: Rala<EE1> PMID:17179082; Rala<G0138>
- Ran: Ran<T24N.UASp.Tag:HA> PMID:26308899
- Rap1: Rap1<V12.hs2sev> PMID:22355117; Rap1<rvB1> PMID:9927420; Rap1<R-1> PMID:9927420; 3 more
- Ras64B: Ras64B<V12.sev> PMID:11784000
- Ras85D: Ras85D<x7b> (somatic clone) PMID:11290305; Ras85D<N17.hs.2sev> PMID:12072466; Ras85D<N17.hs.2sev> PMID:12111211; 49 more
- RasGAP1: RasGAP1<deltaC6> PMID:1610563; RasGAP1<H142> PMID:8582281; RasGAP1<deltaD2> PMID:1610563; 5 more
- rasp: rasp<MS6> (somatic clone) PMID:11748147; rasp<M12> (somatic clone) PMID:11748147; rasp<MS13> (somatic clone) PMID:11748147; 6 more
- RASSF8: RASSF8<6> PMID:19931458
- rau (rau): rau<f04153> PMID:24194583
- Rbf (Retinoblastoma-family protein): Rbf<14> (somatic clone) PMID:10970848; Rbf<15aΔ> (somatic clone) PMID:24809668; Rbf<15aΔ> (somatic clone) PMID:19100727; 7 more
- Rca1: Rca1<hs.PD> PMID:9000053; Rca1<GMR.PD> PMID:9000053
- Rcc1: Rcc1<FF32> PMID:15136144
- rde: rde<1>
- rdgA: rdgA<1> PMID:15755798; rdgA<1> PMID:16513351; rdgA<1> (progressive) PMID:26659849
- rdgD: rdgD<TM5> PMID:1634999; rdgD<DM5> PMID:1634999
- rdhB (retinol dehydrogenase B): rdhB<1> PMID:22399771
- rdm: rdm<1>
- rdo: rdo<2>; rdo<1>
- rdx: rdx<Δ6> PMID:16740475
- Re: Re<1>
- re-b: re-b<1>
- RecQ4 (RecQ4 helicase): RecQ4<14> (somatic clone) PMID:19572017
- red: red<unspecified> PMID:27558665
- Ret: Ret<GMR.PR> PMID:24676055; Ret<GMR.PR> PMID:15867345; Ret<GMR.PR> PMID:15965261; 8 more
- reticulated: reticulated<1>
- rey: rey<1>; rey<4>; rey<2>; 1 more
- rg: rg<γ9> PMID:12072466; rg<x3>; rg<P>; 23 more
- rh: rh<1> PMID:1634999
- rhea: rhea<6-66> (somatic clone) PMID:21750678; rhea<13-8> (somatic clone) PMID:21750678; rhea<15-39> (somatic clone) PMID:21750678; 1 more
- Rheb: Rheb<unspecified> (somatic clone) PMID:12766775; Rheb<AV4> (somatic clone) PMID:12893813; Rheb<2D1> (somatic clone) PMID:12766775
- rho: rho<UAS.cBa> PMID:19261861; rho<GMR.Exel> PMID:16387886; rho<hs.sev> PMID:19141676; 5 more
- Rho1: Rho1<V14.sev> PMID:10985385; Rho1<GMR.PH> PMID:10798395; Rho1<V14.sev> PMID:10725247; 8 more
- RhoGAP71E: RhoGAP71E<j6B9> (somatic clone) PMID:38126997
- rin: rin<1> PMID:10725247; rin<2> PMID:10725247
- rl: rl<Sem> (maternal effect) PMID:8124723; rl<A3-2> PMID:9927462; rl<Sem> PMID:10882065; 27 more
- rm: rm<1>
- rn (rotund): rn<roe-1> PMID:3095179; rn<roe-1> PMID:8846898; rn<roe-4> PMID:8846898; 23 more
- RnrL: RnrL<A4B5> (conditional) PMID:21926302
- ro: ro<X3.1> PMID:7915131; ro<sev.PI> PMID:1974228; ro<C2.3> PMID:7915131; 21 more
- robl: robl<Z> PMID:10402468
- roh (reduction of Rh1): roh<EY04039> (somatic clone) PMID:26659849
- Rok: Rok<cat.GMR> PMID:16882341
- rp: rp<1>
- RpL15: RpL15<unspecified> PMID:11293800
- RpL27A: RpL27A<1>
- RpL9: RpL9<1> PMID:8676882; RpL9<2> PMID:8676882
- rpr: rpr<GMR.PH> PMID:17068333; rpr<GMR.PH> PMID:12563030; rpr<GMR.PH> PMID:9144214; 61 more
- RpS3: RpS3<unspecified> PMID:18245325; RpS3<1>
- rr: rr<55i>
- Rrp4: Rrp4<M13> (somatic clone) PMID:31628467; Rrp4<M48> (somatic clone) PMID:31628467; Rrp4<e00463> (somatic clone) PMID:31628467; 3 more
- rst: rst<D> PMID:12782271; rst<6> PMID:15935781; rst<4>; 2 more
- rstl: rstl<1>
- rta: rta<1>
- ru: ru<1> PMID:10887159; ru<unspecified> PMID:17247151; ru<40k>; 3 more
- rub: rub<unspecified> PMID:17247151; rub<1>
- rue: rue<k5> (heat sensitive) PMID:17249041; rue<k5> PMID:3095179
- Ruf: Ruf<1>
- rug: rug<MM2> PMID:1634999; rug<QM1> PMID:1634999
- rux: rux<9> PMID:8020092; rux<1>; rux<1> PMID:18245841; 8 more
- S: S<51>; S<hs.sev> PMID:7924981; S<M> PMID:17247151; 25 more
- S(rux)2C: S(rux)2C<1> PMID:9000053; S(rux)2C<2> PMID:9000053; S(rux)2C<3> PMID:9000053
- S50.3: S50.3<S50.3> PMID:16118190
- S6k: S6k<l-1> (somatic clone) PMID:11348592; S6k<l-1> (somatic clone) PMID:18957936
- Sac1: Sac1<1757> (somatic clone) PMID:21750678; Sac1<1472> (somatic clone) PMID:21750678; Sac1<1490> (somatic clone) PMID:21750678
- Sam-S: Sams<1> PMID:4217331
- sav: sav<2> (somatic clone - tissue specific) PMID:32122936; sav<2> (somatic clone) PMID:12202036; sav<SH13> (somatic clone) PMID:18258485; 9 more
- sax: sax<P> PMID:8044837
- sbs (stubs): sbs<1>
- sca: sca<1> PMID:2160402; sca<2> PMID:2160402; sca<MSKF> PMID:8647397; 9 more
- scal: scal<1>
- SCAR: SCAR<Δ37> (adult stage, somatic clone) PMID:21884694; SCAR<Δ37> (somatic clone) PMID:11854309
- Scarred: Scarred<1> (heat sensitive)
- SCCRO: SCCRO<J34> (adult stage, somatic clone) PMID:26792857
- sch: sch<1>
- Schip1 (Schwannomin interacting protein 1): Schip1<49> (adult stage, somatic clone) PMID:26954546
- Scm: Scm<82-01> (ectopic, somatic clone) PMID:25772304; Scm<82-01> (somatic clone) PMID:25772304; Scm<82-02> (somatic clone) PMID:25772304
- Scn: Scn<1> (cold sensitive)
- scny: scny<GS13655> (somatic clone) PMID:19217892
- Scotched-eye (Scotched eye): Scotched-eye<2>
- Scox: Scox<EY05333> (somatic clone) PMID:26659849
- Scr: Scr<hs.PG> PMID:8095481; Scr<hs.PZ> (heat sensitive) PMID:7900989
- scrib: scrib<5> (somatic clone) PMID:19563796; scrib<1> PMID:26972874; scrib<1> (somatic clone) PMID:16150723; 7 more
- scrp (scarp): scrp<1> (heat sensitive)
- scrt (scratch): scrt<jo11> PMID:7557390; scrt<jo16> PMID:7557390; scrt<jo17> PMID:7557390; 1 more
- scrub: scrub<659> (somatic clone) PMID:21750678
- sct: sct<1>
- sdk: sdk<N23> PMID:9310325; sdk<N6> PMID:9310325; sdk<7AX> PMID:9310325; 2 more
- sds22: sds22<e00975>; sds22<Δ2.8> (somatic clone) PMID:21399659; sds22<e00975> (somatic clone) PMID:21399659
- sdt: sdt<Δ3-GFP> PMID:28400441; sdt<Δ3> PMID:28400441
- Sec5: Sec5<E10> (somatic clone) PMID:12575951; Sec5<E13> (somatic clone) PMID:20630948; Sec5<E10> (somatic clone) PMID:20630948; 2 more
- Sec6: Sec6<20> (somatic clone) PMID:15897260; Sec6<175> (somatic clone) PMID:15897260; Sec6<125> (somatic clone) PMID:15897260
- Sec61beta: Sec61β<14448> (somatic clone) PMID:10564656
- sens: sens<Ly-2>
- Ser: Ser<Bd-3>; Ser<S.GMR.Tag:MYC> PMID:9310338; Ser<unspecified> PMID:20110329
- SERCA: SERCA<I1> (somatic clone) PMID:10545110; SERCA<S5> (somatic clone) PMID:10545110
- sesB: sesB<G0386> (somatic clone) PMID:14668379
- Set2: Set2<1> (somatic clone) PMID:17936709
- sev: sev<mhr500> PMID:8005415; sev<S11.Tag:MYC> PMID:9814705; sev<S11.Tag:MYC> PMID:11410534; 12 more
- sev::tor: sev::tor<13D:Y2546F.hs.sev> PMID:7781603; sev::tor<13D.hs.sev> PMID:10215623; sev::tor<13D.hs.sev> PMID:7781603
- sey: sey<1> (heat sensitive)
- Sf3b5: Sf3b5<EY12579> (somatic clone) PMID:27185460
- sge: sge<1>
- sgg: sgg<M11> (somatic clone) PMID:9502723; sgg<3B5> (somatic clone) PMID:22095083; sgg<8C18> (somatic clone) PMID:22095083; 1 more
- Shawn: Shawn<1> (somatic clone) PMID:26865615; Shawn<2> (somatic clone) PMID:26865615
- Shc: Shc<BG> (anterior, maternal effect) PMID:10882065; Shc<BG> (maternal effect) PMID:10882065; Shc<111-40>
- shf: shf<x33> PMID:15691766; shf<2>; shf<ov>
- shi: shi<K39A.GMR> PMID:15051737; shi<K39A.GMR> PMID:12427870; shi<7C7> (somatic clone) PMID:22095083
- shn: shn<56M> (somatic clone) PMID:15020417
- short-round: short-round<1103> (somatic clone) PMID:21750678; short-round<1695> (somatic clone) PMID:21750678
- shot: shot<H.3.2> (cell autonomous, somatic clone) PMID:34278244
- shtd: shtd<1> PMID:17689521; shtd<1>
- Sin3A: Sin3A<unspecified> (somatic clone) PMID:9475739
- sina: sina<GMR.PN> PMID:11171404; sina<SH> PMID:17561381; sina<GMR.PN> PMID:9475739; 2 more
- skd: skd<T606> (somatic clone - Minute background) PMID:17290221
- sl: sl<2> PMID:22132213; sl<2> PMID:9811587; sl<1> PMID:9811587; 3 more
- sld: sld<pta>
- slmb: slmb<P245> (somatic clone) PMID:10781936
- slmo: slmo<1> (somatic clone - tissue specific) PMID:39680501
- small-potatoes: small-potatoes<1694> (somatic clone) PMID:21750678; small-potatoes<1113> (somatic clone) PMID:21750678; small-potatoes<1166> (somatic clone) PMID:21750678
- smaller-eye: smaller-eye<1>
- SMC6 (Structural maintenance of chromosomes 6): SMC6<huc95E> (somatic clone, drug conditional) PMID:17426757; SMC6<jnj-R1> (somatic clone, conditional) PMID:23555814
- smd: smd<1>
- Smg6: Smg6<2a> (somatic clone) PMID:22740637; Smg6<292> (somatic clone) PMID:22740637
- sml: sml<1>
- smo: smo<3> (somatic clone) PMID:22677792; smo<3> (somatic clone) PMID:11748147
- smp: smp<1>
- Smurf: Smurf<KG07014> (somatic clone) PMID:17110495
- sna: sna<Sco> PMID:10552298
- snama: snama<PX1> (somatic clone) PMID:16547096
- SNF4Agamma: SNF4Aγ<loe> PMID:22970217
- sno: sno<71e3> (heat sensitive) PMID:8287794; sno<1>; sno<71e1> PMID:8287794; 1 more
- Snr1: Snr1<R3> (somatic clone) PMID:12645932
- so: so<AD.hs> (heat sensitive) PMID:16125693; so<3> (cell non-autonomous, somatic clone) PMID:16125693; so<D> (absent) PMID:35277468; 31 more
- Socs36E: Socs36E<189a> PMID:25245869; Socs36E<EY11> PMID:19083999
- Sos (Son of sevenless): Sos<x122> PMID:10075855; Sos<e1A> PMID:1934068; Sos<AM14> PMID:10075855; 2 more
- Spase12: Spase12<EY10774> (somatic clone) PMID:23573290; Spase12<C24> (somatic clone) PMID:23573290
- sph: sph<22>; sph<3> (heat sensitive); sph<4> (heat sensitive) PMID:4204880; 4 more
- spi: spi<s.sev> PMID:10089881; spi<SCP1> PMID:10089881; spi<SCP2> PMID:8929534; 3 more
- spikes: spikes<735> (somatic clone) PMID:21750678
- split-thorax: split-thorax<1>
- splw: splw<1>
- sqa: sqa<f01512> (adult stage, somatic clone) PMID:28708823
- sqh: sqh<Gp6>; sqh<hs.PE> PMID:8625837
- sra: sra<KO> PMID:26659252
- Src64B: Src64B<Δ540.hs.2sev> (heat sensitive) PMID:8378088; Src64B<hs.2sev> (heat sensitive) PMID:8378088; Src64B<KR.hs.2sev> (heat sensitive) PMID:8378088
- srd: srd<1>
- srg: srg<1>
- ssh: ssh<01207> (somatic clone) PMID:11832213; ssh<26-1> (somatic clone) PMID:11832213; ssh<26-1> (somatic clone) PMID:18423434
- st: st<M2> PMID:30154211; st<M3> PMID:30154211; st<M4> PMID:30154211; 1 more
- Stam: Stam<2L2896> (somatic clone) PMID:24718108
- Stat92E (Signal-transducer and activator of transcription protein at 92E): Stat92E<j6C8> (somatic clone) PMID:15254235; Stat92E<397> (somatic clone) PMID:20501334; Stat92E<397> (somatic clone) PMID:17079268; 5 more
- std: std<1>
- steeple: steeple<A187> (somatic clone) PMID:21750678
- stertorous: stertorous<1290> (somatic clone) PMID:21750678; stertorous<1321> (somatic clone) PMID:21750678
- stg: stg<S114302b> PMID:9409832; stg<AR2> PMID:10452846; stg<Dr-mr21> PMID:10452846; 7 more
- sth: sth<1>
- sti: sti<Z3-5829> PMID:18245345
- stmA: stmA<rev522> PMID:9883579; stmA<rev499> PMID:9883579
- sto: sto<tpw>; sto<1>
- Strica: Strica<GMR.PX> PMID:16485033; Strica<GMR.PX> PMID:17068333; Strica<GMR.PX> PMID:12725740
- stt: stt<1>
- Stumpy: Stumpy<1>
- sty: sty<226> PMID:10226010; sty<G5> PMID:10226010; sty<F7> PMID:10226010; 2 more
- su(comp)3R-1: su(comp)3R-1<3R-1> (somatic clone) PMID:17110495
- su(f): su(f)<12>
- Su(H) (Suppressor of Hairless): Su(H)<7>; Su(H)<12> PMID:10673509; Su(H)<3>; 2 more
- su(lz[34]): su(lz<34>)<1>
- Su(mg)2-2: Su(mg)2-2<2-2> PMID:9439572
- Su(ro<DOM>)519: Su(ro<DOM>)519<519> PMID:11063695
- Su(ro[DOM])1993: Su(ro<DOM>)1993<2088> PMID:11063695; Su(ro<DOM>)1993<1993> PMID:11063695
- Su(rst)B16: Su(rst)B16<B16> PMID:10978286
- Su(rst)C103: Su(rst)C103<C103> PMID:10978286
- Su(rst)C195: Su(rst)C195<C195> PMID:10978286
- Su(rst)D121: Su(rst)D121<D121> PMID:10978286
- Su(rst)E218: Su(rst)E218<E287> PMID:10978286
- Su(tor)2-4: Su(tor)2-4<417> PMID:8384582; Su(tor)2-4<68> PMID:8384582
- Su(Tpl): Su(Tpl)<unspecified> (somatic clone) PMID:9475739
- Su(var)2-10: Su(var)2-10<03697> (somatic clone) PMID:11504941
- sub: sub<Dub> (heat sensitive) PMID:8005447
- Sulf1: Sulf1<Δ1> PMID:21305649
- supact: supact<1> (female)
- sv: sv<6> PMID:10207150; sv<spa-A> (posterior) PMID:9284046; sv<spa-Cat> (posterior); 16 more
- svp: svp<2.sev> PMID:10725247; svp<2.sev> PMID:8557194
- svs: svs<1>
- sw: sw<1> PMID:12454067; sw<1>
- swm: swm<unspecified> PMID:9000053; swm<2> PMID:9000053
- swy: swy<1>
- Syb: Syb<144> (somatic clone) PMID:12364587; Syb<21-15> (somatic clone) PMID:12364587; Syb<25-77> (somatic clone) PMID:12364587
- Synj: Synj<e02597> (somatic clone) PMID:26659849
- Syt1: Syt1<AD4> (somatic clone) PMID:10430588
- Syx7: Syx7<brd1615> (somatic clone) PMID:21750678
- t: t<1> (somatic clone) PMID:26713872; t<1> PMID:26713872
- tai: tai<61G1> (somatic clone) PMID:26143992
- tant: tant<2> PMID:11397012
- Tbp: Tbp<UAS.cHa> PMID:25104854
- Tctp: Tctp<h59> (somatic clone) PMID:17301792
- te: te<1>
- tefu: tefu<Δ356> PMID:15256487; tefu<atm-7> (P-stage) PMID:15296750; tefu<atm-3> (somatic clone) PMID:24352200; 9 more
- ter: ter<1>; ter<U>
- tfd: tfd<1>
- TfIIA-S: TfIIA-S<E73> PMID:8557194
- thb: thb<1>
- thic: thic<1>
- thr: thr<ΔC.GMR.Tag:MYC> PMID:19590494; thr<ΔC.GMR.Tag:MYC> PMID:16140985
- tht: tht<1>
- thv: thv<1>
- ti: ti<1>
- tiny-tubes: tiny-tubes<630> (somatic clone) PMID:21750678; tiny-tubes<1309> (somatic clone) PMID:21750678
- tkd: tkd<1>
- tkv: tkv<Q253D.GMR> PMID:8681796; tkv<8> (somatic clone) PMID:8903352
- Tnpo: Tnpo<Δ11> (somatic clone - tissue specific) PMID:34314705; Tnpo<G736D> (somatic clone - tissue specific) PMID:34314705
- tny: tny<1>
- Tom (Twin of m4): Tom<105> PMID:10662650; Tom<99> (somatic clone) PMID:10662650
- ton: ton<1>
- Top2: Top2<suo1> PMID:34453033
- Top3alpha: Top3α<A2I3> PMID:21926302; Top3α<B9-2> PMID:21926302; Top3α<B9-2> (conditional) PMID:21926302; 1 more
- topiary: topiary<1019> (somatic clone) PMID:21750678; topiary<700> (somatic clone) PMID:21750678
- Tps1: Tps1<k08903> (somatic clone) PMID:26659849
- tre: tre<1>
- Trf2 (TATA box binding protein-related factor 2): Trf2<P1> PMID:17015475
- trio: trio<GEF1.GMR.Tag:MYC> PMID:11919634
- Trl: Trl<R85> (somatic clone) PMID:15063171; Trl<13C> PMID:7935842
- trol: trol<6> PMID:4631596; trol<2> (male) PMID:4631596
- trp: trp<9> (somatic clone) PMID:26659849
- trr: trr<1> (somatic clone) PMID:14603321; trr<4> PMID:14603321; trr<K662X> (adult stage, somatic clone) PMID:23459941; 1 more
- truncated: truncated<1659> (somatic clone) PMID:21750678; truncated<533> (somatic clone) PMID:21750678
- trx: trx<E2> (adult stage, somatic clone) PMID:23459941; trx<E2> (somatic clone) PMID:15020417; trx<67c> (somatic clone) PMID:15020417; 2 more
- Tsc1: Tsc1<1149> (somatic clone) PMID:21750678; Tsc1<R453X> (somatic clone) PMID:17369395; Tsc1<149> (somatic clone); 7 more
- TSG101: TSG101<1139> (somatic clone) PMID:21750678; TSG101<942> (somatic clone) PMID:21750678; TSG101<2> (somatic clone) PMID:16256744
- tsh: tsh<8> (somatic clone, ventral) PMID:12183379; tsh<Fe> (ectopic) PMID:9860999; tsh<DMR.PP> (ectopic) PMID:9860999; 1 more
- tsr: tsr<k05633> (somatic clone) PMID:16143599
- ttk: ttk<88.GMR.Tag:MYC> PMID:9267026; ttk<88.GMR.Tag:MYC> PMID:11171404; ttk<rM730> (somatic clone) PMID:20003234; 4 more
- ttv: ttv<00681b> (somatic clone) PMID:11748147
- twg: twg<1>
- twr: twr<1> PMID:17249042
- tws: tws<55> PMID:8050365; tws<aar-1> PMID:7844174
- ty: ty<2>
- UB597: UB597<1>
- Uba1: Uba1<H33> (somatic clone, heat sensitive) PMID:18045837; Uba1<s3484> (somatic clone) PMID:18045837; Uba1<A2> (cell non-autonomous, somatic clone) PMID:18820468; 9 more
- Ubr3: Ubr3<1> (somatic clone) PMID:25146930
- Ubx: Ubx<A>; Ubx<Ib.hs> (heat sensitive) PMID:2105847; Ubx<Ia.hs> (heat sensitive) PMID:2105847; 2 more
- un: un<K>; un<1> PMID:6187612; un<unspecified> PMID:17247151; 1 more
- und: und<Δ11> (anterior) PMID:10354468; und<P> (anterior) PMID:10354468; und<Δ11> (ventral) PMID:10354468; 6 more
- unk: unk<ex24> (somatic clone) PMID:30650363; unk<ex24> (somatic clone, nutrition conditional) PMID:30650363
- upd1 (unpaired 1): upd1<d4-2> (somatic clone); upd1<YM55> (somatic clone) PMID:10346822; upd1<unspecified> PMID:31891940; 6 more
- upd3: upd3<x21b> PMID:25245869; upd3<d232a> PMID:25245869; upd3<x21c> PMID:25245869
- Upf1: Upf1<26A> (somatic clone) PMID:17196039; Upf1<13D> (somatic clone) PMID:17196039
- Upf2: Upf2<14J> (somatic clone) PMID:17196039
- ups: ups<1>
- Usp47: Usp47<Δ1> PMID:18160715; Usp47<Evar1> PMID:8816485
- Usp5 (Ubiquitin specific protease 5): Usp5<9> (somatic clone) PMID:24643212; Usp5<1> (conditional) PMID:35393473
- Utx: Utx<1> (somatic clone) PMID:20212086; Utx<2> (somatic clone) PMID:20212086; Utx<1> PMID:20212086
- Uvrag: Uvrag<B21> (somatic clone) PMID:24554766
- v: v<48a>; v<2501> PMID:7713422
- ValRS: ValRS<k14804> (somatic clone) PMID:26659849
- Vang: Vang<stbm-6> PMID:9463361
- Vel: Vel<1>
- ven (venation): ven<1>
- Vha13 (Vacuolar H[+] ATPase 13kD subunit): Vha13<cnj-356> (somatic clone) PMID:21750678
- Vha26: Vha26<okg-696> (somatic clone) PMID:21750678
- Vha44: Vha44<KG00915> (somatic clone) PMID:29742016
- Vha68-2: Vha68-2<EP2364> (somatic clone) PMID:29742016; Vha68-2<R6> (somatic clone) PMID:29742016; Vha68-2<s4214> (somatic clone) PMID:29742016
- VhaAC39-1: VhaAC39-1<FZ29> (somatic clone) PMID:29742016; VhaAC39-1<FY38> (somatic clone) PMID:29742016; VhaAC39-1<unspecified> PMID:27558665
- VhaSFD (Vacuolar H[+]-ATPase SFD subunit): VhaSFD<EY04644> (somatic clone) PMID:29742016
- vito: vito<e03237> PMID:21177347
- Vps16A: Vps16A<ma-1> PMID:27558665
- Vps2: Vps2<PP6> (somatic clone) PMID:19571114
- Vps20: Vps20<I3> (somatic clone) PMID:19571114
- Vps25: Vps25<A3> (somatic clone) PMID:19571114; Vps25<Pb2931> (somatic clone) PMID:16256745; Vps25<N55> (cell non-autonomous, somatic clone) PMID:19132102; 1 more
- Vps28: Vps28<D2> (somatic clone) PMID:19571114; Vps28<B9> (somatic clone) PMID:19571114; Vps28<A2> (somatic clone) PMID:19571114
- Vps36: Vps36<L5212> (somatic clone) PMID:19132102
- Vps4: Vps4<3B1> (somatic clone) PMID:22095083
- vr: vr<1>
- vri: vri<5R7.2> (somatic clone) PMID:12835382
- vst: vst<1>
- vtd: vtd<2> PMID:3141923; vtd<1> PMID:3141923
- w: w<ex3-5-5>; w<ex3-1+7-3> PMID:24002648; w<ex3-2-14>; 82 more
- W54: W54<W54> PMID:16118190
- W55: W55<W55> PMID:16118190
- wa: wa<1>; wa<2>
- wac: wac<Δ12> PMID:19289792
- Washed-eye: Washed-eye<1>
- wavy-lumens: wavy-lumens<894> (somatic clone) PMID:21750678
- wcy: wcy<A> (adult stage, somatic clone) PMID:26812014
- wdb (widerborst): wdb<IP> (somatic clone) PMID:12091318; wdb<IP> (somatic clone) PMID:18827008
- we: we<1>
- Wed: Wed<1>
- Wedge: Wedge<1> PMID:8078468
- wg: wg<ts.GMR> PMID:14602079; wg<l-15> (ectopic, somatic clone) PMID:10662640; wg<hs.2sev> PMID:11784000; 16 more
- whg: whg<1>
- wi: wi<1>
- wkd: wkd<PC24> (somatic clone) PMID:21750678; wkd<220> (somatic clone) PMID:21750678
- wls: wls<evi-2> PMID:16678096
- wobbly-lumens: wobbly-lumens<BG13> (somatic clone) PMID:21750678
- wt: wt<1>
- wtl: wtl<1>
- wts: wts<338> (somatic clone) PMID:21750678; wts<1489> (somatic clone) PMID:21750678; wts<x1> (somatic clone) PMID:21311569; 10 more
- wtw: wtw<1>; wtw<clf>
- x16: x16<UAS.GFP> PMID:17283056
- yki: yki<S168A.αTub84B> (somatic clone) PMID:17889654; yki<Δ.w> PMID:16096061
- Ykt6: Ykt6<C> (somatic clone) PMID:34856414
- Yod1 (Yod1 deubiquitinase): Yod1<1> (conditional) PMID:35393473
- z: z<ΔAD> PMID:8491196; z<π1> PMID:16453631; z<+op6> PMID:8491196; 5 more
- zfh1: zfh1<hs.PL> (heat sensitive) PMID:1680377
- Zif (Zinc-finger protein): Zif<742> (somatic clone) PMID:21750678
- zip (zipper): zip<2> (adult stage, somatic clone) PMID:28708823
- zld: zld<ZnF2> PMID:29261646
- Zw10: Zw10<11> PMID:166020; Zw10<4> PMID:4631596; Zw10<1> PMID:4624778; 7 more

Identifier: FBbt:00004508
Parent terms: is a adult sense organ; is a photoreceptor; is a external compound sense organ; is a anterior ectoderm derivative; is a ventral ectoderm derivative; part of adult head
Child terms with annotated genes: interommatidial bristle (128); retina (892); eye equator (9); eye dorsal compartment (1)
